Organism: Homo sapiens
Source: DGIdb

Targets (27):
- XPO1 (exportin 1): PharmGKB
- SLCO1A2 (solute carrier organic anion transporter family member 1A2): inhibitor; GuideToPharmacology
- NOS2 (nitric oxide synthase 2): PharmGKB
- ABCB1 (ATP binding cassette subfamily B member 1): PharmGKB
- CYP2C8 (cytochrome P450 family 2 subfamily C member 8): NCI
- CYP2B6 (cytochrome P450 family 2 subfamily B member 6): PharmGKB
- AGBL4 (AGBL carboxypeptidase 4): PharmGKB
- RIPOR2 (RHO family interacting cell polarization regulator 2): PharmGKB
- MAFK (MAF bZIP transcription factor K): PharmGKB
- DUX1 (double homeobox 1): PharmGKB
- CYP3A4 (cytochrome P450 family 3 subfamily A member 4): DTC, PharmGKB
- CUX2 (cut like homeobox 2): PharmGKB
- SLCO1B3 (solute carrier organic anion transporter family member 1B3): inhibitor; GuideToPharmacology
- CYP2D6 (cytochrome P450 family 2 subfamily D member 6 (gene/pseudogene)): DTC
- NR1I2 (nuclear receptor subfamily 1 group I member 2): agonist; DTC, GuideToPharmacology, PharmGKB
- CYP2C9 (cytochrome P450 family 2 subfamily C member 9): DTC
- TNF (tumor necrosis factor): PharmGKB
- CYP1B1 (cytochrome P450 family 1 subfamily B member 1): NCI
- CYP27B1 (cytochrome P450 family 27 subfamily B member 1): PharmGKB
- CYP2C19 (cytochrome P450 family 2 subfamily C member 19): DTC
- AR (androgen receptor): DTC
- CYP1A2 (cytochrome P450 family 1 subfamily A member 2): DTC
- SLCO1B1 (solute carrier organic anion transporter family member 1B1): inhibitor; GuideToPharmacology
- VDR (vitamin D receptor): PharmGKB
- BRAF (B-Raf proto-oncogene, serine/threonine kinase): JAX-CKB
- CYP3A5 (cytochrome P450 family 3 subfamily A member 5): DTC, PharmGKB
- GRIK1-AS2 (GRIK1 antisense RNA 2): PharmGKB

Compound: RIFAMPIN
